Organism: Xenopus tropicalis
Source: Alliance of Genome Resources disease annotations
Evidence codes: IEA electronic annotation

Associated genes (1):
- klc4 (kinesin light chain 4): implicated via orthology, IEA based on KLC4 (Hsa)

Disease: early-childhood-onset neurodegeneration with retinitis pigmentosa, sensorineural hearing loss, and demyelinating peripheral neuropathy
A neurodegenerative disease characterized by onset in early childhood of progressive walking difficulties, progressive visual impairment and blindness due to retinitis pigmentosa, sensorineural hearing loss, demyelinating peripheral neuropathy, and severely impaired intellectual development with poor or absent speech that has material basis in homozygous mutation in the KLC4 gene on chromosome 6p21.
Identifier: DOID:0070806
Synonyms: CONDRHN; NEURODEGENERATION, EARLY-CHILDHOOD-ONSET, WITH RETINITIS PIGMENTOSA, SENSORINEURAL HEARING LOSS, AND DEMYELINATING PERIPHERAL NEUROPATHY
Parent terms: is a autosomal recessive disease; is a sensorineural hearing loss; is a retinitis pigmentosa; is a neurodegenerative disease; is a neuropathy
